Organism: Homo sapiens
Source: ChEA3 tissue library, fibroblast
Content: genes co-expressed with the factor in samples of this tissue

Co-expressed genes (300):
RPL3P3, NPM1P18, RPL8P2, RP11-366M4.1, RP1-72A23.3, RP11-467L13.5, RPS11P6, RPSAP3, FUT6, TIGIT, RP11-266I3.1, FBP1, GGT6, AC004980.9, PFN1P12, PPIAP13, OR7E26P, RASAL3, CEACAM22P, DMBT1L1, SEC14L4, SDR42E1, PFN1P3, PRRG4, ADGRG2,
SLC52A3, LY6G5C, SLIRP-OT1, SLC24A2, RAP2B, MAGEB10, MDS2, RP11-507E23.1, ANKRD45, NLRP12, KCNC2, PRSS40A, BMS1P15, OPRD1, PTPN7, RPS11P5, MYL6P3, RP11-630I5.1, DGKB, MZB1, LILRA6, ZNF662, KRT18P4, CLDND2, TCF23,
GNMT, EIF3EP2, LILRB1, WNT9B, CFAP97D1, ANKLE1, LYL1, THRAP3, NOS2P3, AC156455.2, SFTPB, TRA2A, MIOX, HYAL4, TMEM105, RP11-9D8.1, PINLYP, IYD, LSM12, BMS1P16, SH2D6, SACK1F, TRPM6, SIDT1, CTTN,
CHP1, RP1L1, CFAP107, RP11-307A17.2, CIROZ, PRR19, TMEM239, RP11-288E14.2, CSNK1A1, DCX, AC006386.1, AC012005.1, RP11-583F2.1, RASSF6, DNAAF1, CCL22, EIF2S3, HSP90AA6P, AL365202.1, NBPF17P, PCDHGA8, ANKRD36B, SERPINA10, RP11-74M13.4, YWHAQP5,
PFN1P8, ZDHHC8BP, NXNL1, CAPZA1, TASL, CYP2B7P, ALOX12P2, BICC1, ARHGDIG, WDR93, RSPH10B2, EEF1A1P2, IKZF3, IARS2P1, ATP1A4, OTUD6A, RNF125, PLA2G2D, C2orf81, STRC, PTCHD1, VSIG1, RSPH10B, MKRN9P, APOC1P1,
VAV1, FMO5, BICDL1, RP5-1000K24.2, TBL1XR1, TNFSF14, PIP4K2A, PCDH11X, HPSE, RHOH, FAM153B, RP4-706A16.3, RP11-809N15.3, HTR3B, RPL36AP15, ERO1A, TRIM58, SLC30A2, DNAJC18, MYO15A, DPYSL2, RP11-407P2.1, CTC-281F24.3, LDHAL6A, TLCD3B,
KLC3, CR1, CTB-134H23.3, LRTM1, RTBDN, C9orf153, ARL11, ATCAY, TRPV3, RP11-362F19.2, HAMP, PDE6A, TCAM1P, FOXI3, NMUR1, PSME2P2, CD300LG, ATP6V0D2, PDE3B, VSTM1, WBP2NL, NR1I3, PON3, NYAP2, MGAT4EP,
LINC02898, CNOT9, FRMPD3, PGBD5, CTD-2568A17.1, CLEC7A, EEF1GP1, FAM47E, DMC1, TTYH1, GFI1B, TCERG1L, ANXA2P1, RPS16P9, RP11-687F6.4, CFAP221, AP002962.1, PSPN, AL353898.1, SPCS2P4, SIGLEC10, RP11-646I6.3, GNG4, STRN3, SYS1-DBNDD2,
MRPS17P1, PRXL2A, ARHGAP15, CACUL1, TMPRSS13, CTD-2521M24.4, ACSM2A, TMSB4XP1, AC016712.1, GOLGA2P5, GRM7, MAP4K1, AGXT, RERG, TBC1D27P, ARHGAP8, EEF1A1P36, SLC14A2, ACOXL, MEFV, FER1L5, KCNE1, SPATA6L, SLC13A5, PDS5B,
PPP2R5C, NOS1, PLIN5, ABHD1, LRRC37A6P, TMEM41B, CD84, PPP1CB, SOX7, RP11-85G20.2, RPL21P127, PYGM, AARD, SLC47A2, SLC39A9, CABP4, FKBP1C, RP11-624J6.2, C6orf163, RPL3P9, CTCFL, VWA5B1, ANXA13, SGSM1, C6orf62,
COL28A1, RPS6P20, ZNF345, TOR1AIP2, UGT2A1, SLC34A2, PBOV1, WDR97, ZNF169, CDH17, CASP2, RP3-499B10.3, IL23R, SLC51A, EPS8L1, BNIP3P37, GLTP, AC079834.1, RP11-247I13.3, SLC25A5P1, PCDHA9, CAGE1, RPL7P50, CEACAM1, GAPDHP2,
CYP1A2, AOX2P, EYA3, AXL, DEPDC4, MYO1F, SIGLEC11, CCL28, EEF1A1P25, ZNF366, CRTAM, SEC14L6, TMEM191C, RP11-169K16.8, PCDHA10, MAST1, RP11-73B8.1, RP11-551L14.4, TMEM52B, SULT2A1, CLEC4M, RP11-586D19.1, LILRB5, PIWIL3, TMEM154

Transcription factor: MYB (MYB proto-oncogene, transcription factor)
